Organism: Mus musculus
Source: CellMarker 2.0
Tissue: Prefrontal cortex
Condition: normal

Marker genes (4):
- Bhlhe22 (basic helix-loop-helix family, member e22): experiment (PMID 33469025)
- Neurod6 (neurogenic differentiation 6): experiment (PMID 33469025)
- Sostdc1 (sclerostin domain containing 1): experiment (PMID 33469025)
- Reln (reelin): experiment (PMID 33469025)

Cell type: Prefrontal cortex cell, Prefrontal cortex
Papers: A spatially resolved brain region- and cell type-specific isoform atlas of the postnatal mouse brain. Nature communications 2021 (PMID 33469025)
